AADAT (Homo sapiens): relations recorded in curated interaction databases

AADAT interacts with ACOX1 (BioGRID) [PMID 31536960]; AGA (BioGRID) [PMID 31536960]; ANXA6 (BioGRID) [PMID 31536960]; CHCHD4 (BioGRID) [PMID 31536960]; CS (BioGRID) [PMID 31536960]; ECHS1 (BioGRID) [PMID 31536960]; ENO2 (BioGRID) [PMID 31536960]; GOT1 (BioGRID) [PMID 31536960]; GSR (BioGRID) [PMID 31536960]; HNRNPL (BioGRID) [PMID 28611215]; IDH1 (BioGRID) [PMID 31536960]; KYAT3 (BioGRID) [PMID 31536960]; MCFD2 (BioGRID) [PMID 31536960]; OAT (BioGRID) [PMID 31536960]; OXCT1 (BioGRID) [PMID 31536960]; PGD (BioGRID) [PMID 31536960]; SPACA3 (IntAct/BioGRID) [PMID 28514442, 33961781]; TF (BioGRID) [PMID 31536960]; TRAP1 (BioGRID) [PMID 31536960]; TXNRD2 (BioGRID) [PMID 31536960]; TYK2 (BioGRID) [PMID 31536960]; ZRANB1 (BioGRID) [PMID 35944360].